GO term: regulation of receptor signaling pathway via JAK-STAT
Species: Macaca mulatta
Database: Gene Ontology annotations
Description: Any process that modulates the frequency, rate or extent of receptor signaling via JAK-STAT.
Identifier: GO:0046425
Parent terms: is a regulation of receptor signaling pathway via STAT
Regulates: regulates cell surface receptor signaling pathway via JAK-STAT
Child terms with annotated genes: negative regulation of receptor signaling pathway via JAK-STAT (17); positive regulation of receptor signaling pathway via JAK-STAT (27)
Aspect: biological process
Evidence codes: IBA biological aspect of ancestor; IEA electronic annotation

Genes annotated directly (1):
- MST1 (macrophage stimulating 1): involved in, IBA

Genes annotated directly: involved in, IEA (5):
- DOT1L (DOT1 like histone lysine methyltransferase)
- EGF (epidermal growth factor)
- HES1 (hes family bHLH transcription factor 1)
- PIGU (phosphatidylinositol glycan anchor biosynthesis class U)
- RAC1 (Rac family small GTPase 1)

Further genes annotated to more specific terms (43):
- CISH (cytokine inducible SH2 containing protein)
- ADIPOR1 (adiponectin receptor 1)
- GHR (growth hormone receptor)
- SOCS3 (suppressor of cytokine signaling 3)
- IL10 (interleukin 10)
- IL10RA (interleukin 10 receptor subunit alpha)
- CAMK2A (calcium/calmodulin dependent protein kinase II alpha)
- USP1 (ubiquitin specific peptidase 1)
- HGS (hepatocyte growth factor-regulated tyrosine kinase substrate)
- SH2B3 (SH2B adaptor protein 3)
- GBP7 (guanylate binding protein 7)
- HES5 (hes family bHLH transcription factor 5)
- CSH2 (chorionic somatomammotropin hormone 2)
- LOC718474 (growth hormone variant-like)
- LEP (leptin)
- NF2 (NF2, moesin-ezrin-radixin like (MERLIN) tumor suppressor)
- GH1 (growth hormone 1)
- BCL3 (BCL3 transcription coactivator)
- LEPROT (leptin receptor overlapping transcript)
- PIAS2 (protein inhibitor of activated STAT 2)
- KIT (KIT proto-oncogene, receptor tyrosine kinase)
- PIAS1 (protein inhibitor of activated STAT 1)
- SOCS2 (suppressor of cytokine signaling 2)
- PTPRC (protein tyrosine phosphatase receptor type C)
- PRL (prolactin)
- PIAS4 (protein inhibitor of activated STAT 4)
- WDR48 (WD repeat domain 48)
- PTPN2 (protein tyrosine phosphatase non-receptor type 2)
- ERBB4 (erb-b2 receptor tyrosine kinase 4)
- CSH4 (chorionic somatommamotropin hormone 4)
- VHL (von Hippel-Lindau tumor suppressor)
- CYP1B1 (cytochrome P450 family 1 subfamily B member 1)
- IL7R (interleukin 7 receptor)
- GHV (growth hormone variant)
- IL26 (interleukin 26)
- IFNL1 (interferon lambda 1)
- EP300 (E1A binding protein p300)
- NOTCH1 (notch receptor 1)
- IL6 (interleukin 6)
- CRLF3 (cytokine receptor like factor 3)
- CSH3 (chorionic somatommamotropin hormone 3)
- IL5 (interleukin 5)
- SOCS1 (suppressor of cytokine signaling 1)
